Organism: Mus musculus
Source: MSigDB 2026.2.Mm, Mammalian Phenotype Ontology

Members (20):
- Abcc6 (ATP-binding cassette, sub-family C member 6)
- Agxt (alanine-glyoxylate aminotransferase)
- Atp6v0a4 (ATPase, H+ transporting, lysosomal V0 subunit A4)
- Brd4 (bromodomain containing 4)
- Casr (calcium-sensing receptor)
- Chrna3 (cholinergic receptor, nicotinic, alpha polypeptide 3)
- Clcn5 (chloride channel, voltage-sensitive 5)
- Enpp1 (ectonucleotide pyrophosphatase/phosphodiesterase 1)
- Fbln7 (fibulin 7)
- Galnt3 (polypeptide N-acetylgalactosaminyltransferase 3)
- Grhpr (glyoxylate reductase/hydroxypyruvate reductase)
- Invs (inversin)
- Kl (klotho)
- Polg2 (polymerase (DNA directed), gamma 2, accessory subunit)
- Ptgs2 (prostaglandin-endoperoxide synthase 2)
- Slc12a1 (solute carrier family 12, member 1)
- Slc34a1 (solute carrier family 34 (sodium phosphate), member 1)
- Slc4a1 (solute carrier family 4 (anion exchanger), member 1)
- Spp1 (secreted phosphoprotein 1)
- Umod (uromodulin)

Gene set: MP_NEPHROCALCINOSIS
diffusely scattered foci of calcification in the renal parenchyma, with microscopic or macroscopic deposits of calcium salts
Exact source: MP:0003197
